pyrimidine nucleobase catabolic process
Macaca mulatta, Gene Ontology annotations

The chemical reactions and pathways resulting in the breakdown of pyrimidine nucleobases, 1,3-diazine, organic nitrogenous bases.

Identifier: GO:0006208
Synonyms: pyrimidine base breakdown; pyrimidine base catabolic process; pyrimidine base catabolism; pyrimidine base degradation
Parent terms: is a pyrimidine nucleobase metabolic process; is a nucleobase catabolic process; is a pyrimidine-containing compound catabolic process
Child terms with annotated genes: thymine catabolic process (2); uracil catabolic process (2)
Aspect: biological process
Evidence codes: IBA biological aspect of ancestor; IEA electronic annotation

Genes annotated directly (2):
- DPYS (dihydropyrimidinase): involved in, IEA; IBA
- DPYD (dihydropyrimidine dehydrogenase): involved in, IEA

Shown not to apply (5):
- CRMP1 (collapsin response mediator protein 1): involved in, IBA
- DPYSL2 (dihydropyrimidinase like 2): involved in, IBA
- DPYSL3 (dihydropyrimidinase like 3): involved in, IBA
- DPYSL4 (dihydropyrimidinase like 4): involved in, IBA
- DPYSL5 (dihydropyrimidinase like 5): involved in, IBA

Further genes annotated to more specific terms (1):
- ALDH6A1 (aldehyde dehydrogenase 6 family member A1)
